multiple congenital anomalies-hypotonia-seizures syndrome 2
Xenopus tropicalis, Alliance of Genome Resources disease annotations

A multiple congenital anomalies-hypotonia-seizures syndrome that is characterized by X-linked recessive inheritance of dysmorphic features, neonatal hypotonia, myoclonic seizures and variable abnormalities involving the central nervous, cardiac, and urinary systems that has material basis in mutation in the PIGA gene on chromosome Xp22.

Identifier: DOID:0080139
Synonyms: DEE20; developmental and epileptic encephalopathy 20; early infantile epileptic encephalopathy 20; EIEE20; glycosylphosphatidylinositol biosynthesis defect 4; GPIBD4
Parent terms: is a early infantile epileptic encephalopathy; is a X-linked recessive disease; is a multiple congenital anomalies-hypotonia-seizures syndrome; is a developmental and epileptic encephalopathy
Evidence codes: IEA electronic annotation

Associated genes (1):
- piga (phosphatidylinositol glycan anchor biosynthesis class A): implicated via orthology, IEA based on PIG-A (Dme), PIGA (Hsa)
